Organism: Bos taurus
Source: Gene Ontology annotations
Aspect: biological process
Evidence codes: IEA electronic annotation

Genes annotated directly (1):
- VPS35 (VPS35 retromer complex component): involved in, IEA

GO term: negative regulation of late endosome to lysosome transport
Any process that stops, prevents or reduces the frequency, rate or extent of late endosome to lysosome transport.
Identifier: GO:1902823
Synonyms: down regulation of late endosome to lysosome transport; down-regulation of late endosome to lysosome transport; downregulation of late endosome to lysosome transport
Parent terms: is a regulation of late endosome to lysosome transport; is a negative regulation of vacuolar transport
Regulates: negatively regulates late endosome to lysosome transport
